Set: Lysosomal lumen
Species: Homo sapiens
Database: Enrichr library Jensen COMPARTMENTS
Set type: proteins located in a subcellular compartment
Resource: http://compartments.jensenlab.org/

Genes (87):
ACAN, ACP2, AGRN, ARSA, ARSB, ASAH1, ATP13A2, BCAN, BGN, CBLIF, CD1E, CD74, CSPG4, CTSA, CTSB, CTSD, CTSF, CTSK, CTSL, CTSS, CTSV, CUBN, DCN, FASLG, FMOD,
FUCA1, GAA, GALC, GALNS, GBA1, GC, GLA, GLB1, GM2A, GNS, GPC1, GPC2, GPC3, GPC4, GPC5, GPC6, GUSB, GYG1, GYG2, HEXA, HEXB, HPSE, HSP90AA1, HSPA8, HSPG2,
HYAL1, IDS, IDUA, IFI30, KERA, LAMP2, LGMN, LUM, MAN2B1, MAN2B2, MANBA, NAAA, NAGLU, NCAN, NEU1, NEU4, OGN, OMD, PDGFRB, PLBD2, PPT1, PPT2, PRELP, PSAP, RNASET2,
SCARB2, SDC1, SDC2, SDC3, SDC4, SGSH, SMPD1, SPACA7, TCN2, TPP1, TXNDC5, VCAN
